Organism: Danio rerio
Source: FishEnrichr library GO Biological Process 2018
Set type: genes annotated to a Gene Ontology biological process

Genes (21):
- ch25hl1
- sc5d (sterol-C5-desaturase)
- cyp39a1 (cytochrome P450 family 39 subfamily A member 1)
- hmgcra (3-hydroxy-3-methylglutaryl-CoA reductase a)
- lbr (lamin B receptor)
- cyp51a1 (cytochrome P450 family 51 subfamily A member 1)
- dhcr7 (7-dehydrocholesterol reductase)
- sqlea (squalene epoxidase a)
- pnpo (pyridoxamine 5'-phosphate oxidase)
- cyp7b1 (cytochrome P450 family 7 subfamily B member 1)
- ch25h (cholesterol 25-hydroxylase)
- msmo1 (methylsterol monooxygenase 1)
- cyp11c1 (cytochrome P450, family 11, subfamily C, polypeptide 1)
- fdx1b (ferredoxin 1b)
- si:ch1073-429i10
- faxdc2 (fatty acid hydroxylase domain containing 2)
- hmgcrb (3-hydroxy-3-methylglutaryl-CoA reductase b)
- cyp7a1 (cytochrome P450 family 7 subfamily A member 1)
- cyp11a1.2 (cytochrome P450 family 11 subfamily A member 1, tandem duplicate 2)
- ch25hl2 (cholesterol 25-hydroxylase like 2)
- tm7sf2 (transmembrane 7 superfamily member 2)

Gene set: organic hydroxy compound biosynthetic process (GO:1901617)
